Organism: Homo sapiens
Source: Harmonizome dataset COMPARTMENTS Text-mining Protein Localization Evidence Scores 2025
Set type: cellular component
Association: protein-cellular component associations from automated text-mining of biomedical literature
Measurement: association by text-mining

Genes (46):
- PRH1 (proline rich protein HaeIII subfamily 1)
- PRH2 (proline rich protein HaeIII subfamily 2)
- PRPF19 (pre-mRNA processing factor 19)
- SPCS2 (signal peptidase complex subunit 2)
- TNFRSF14 (TNF receptor superfamily member 14)
- GLIS3 (GLIS family zinc finger 3)
- DET1 (DET1 partner of COP1 E3 ubiquitin ligase)
- UQCRH (ubiquinol-cytochrome c reductase hinge protein)
- EIF3D (eukaryotic translation initiation factor 3 subunit D)
- RPS8 (ribosomal protein S8)
- KDM4D (lysine demethylase 4D)
- EDIL3 (EGF like and discoidin domains 3)
- SNPH (syntaphilin)
- MSMB (microseminoprotein beta)
- RHOT2 (ras homolog family member T2)
- UGP2 (UDP-glucose pyrophosphorylase 2)
- MYRF (myelin regulatory factor)
- PREB (prolactin regulatory element binding)
- VDAC2 (voltage dependent anion channel 2)
- CUL4B (cullin 4B)
- SERPINA4 (serpin family A member 4)
- MIURF (mitochondrial elongation factor 1 upstream open reading frame)
- BCKDHA (branched chain keto acid dehydrogenase E1 subunit alpha)
- CUL4A (cullin 4A)
- ACE (angiotensin I converting enzyme)
- SP3 (Sp3 transcription factor)
- DENR (density regulated re-initiation and release factor)
- SLC35A2 (solute carrier family 35 member A2)
- KIF5B (kinesin family member 5B)
- UQCRFS1 (ubiquinol-cytochrome c reductase, Rieske iron-sulfur polypeptide 1)
- MDH2 (malate dehydrogenase 2)
- YME1L1 (YME1 like 1 ATPase)
- DDB1 (damage specific DNA binding protein 1)
- CRY1 (cryptochrome circadian regulator 1)
- HSPE1 (heat shock protein family E (Hsp10) member 1)
- CLPP (caseinolytic mitochondrial matrix peptidase proteolytic subunit)
- EEF1A2 (eukaryotic translation elongation factor 1 alpha 2)
- MFF (mitochondrial fission factor)
- CHD7 (chromodomain helicase DNA binding protein 7)
- ACOX1 (acyl-CoA oxidase 1)
- ACO2 (aconitase 2)
- ACO1 (aconitase 1)
- EEF1A1 (eukaryotic translation elongation factor 1 alpha 1)
- LOC102724560 (cystathionine beta-synthase like)
- FIS1 (fission, mitochondrial 1)
- HSPD1 (heat shock protein family D (Hsp60) member 1)

Gene list: Proteinoplast
A leucoplast in which protein is stored. (Gene Ontology, GO_0031986)
Link: http://amigo.geneontology.org/amigo/term/GO:0031986
